Autosomal Recessive Parkinsonism
Homo sapiens, DisGeNET, curated associations

UMLS: C0752100
Class: Disease or Syndrome

Associated genes (28):
- PRKN (parkin RBR E3 ubiquitin protein ligase): score 0.40; CTD; 8 papers
- PINK1 (PTEN induced kinase 1): score 0.40; CTD; 6 papers
- PARK7 (Parkinsonism associated deglycase): score 0.35; CTD; 2 papers
- ATP13A2 (ATPase cation transporting 13A2): score 0.34; CTD; 1 papers
- LRRK2 (leucine rich repeat kinase 2): score 0.31; CTD; 3 papers
- PARP1 (poly(ADP-ribose) polymerase 1): score 0.30; CTD; 1 papers
- ALDH1A1 (aldehyde dehydrogenase 1 family member A1): score 0.30; CTD; 1 papers
- ATP1A3 (ATPase Na+/K+ transporting subunit alpha 3): score 0.30; CTD; 1 papers
- DCTN1 (dynactin subunit 1): score 0.30; CTD; 1 papers
- DDC (dopa decarboxylase): score 0.30; CTD; 1 papers
- DRD2 (dopamine receptor D2): score 0.30; CTD; 3 papers
- GBA1 (glucosylceramidase beta 1): score 0.30; CTD; 1 papers
- GDNF (glial cell derived neurotrophic factor): score 0.30; CTD; 2 papers
- GSR (glutathione-disulfide reductase): score 0.30; CTD; 1 papers
- MAPT (microtubule associated protein tau): score 0.30; CTD; 2 papers
- NGF (nerve growth factor): score 0.30; CTD; 1 papers
- PDYN (prodynorphin): score 0.30; CTD; 1 papers
- PNOC (prepronociceptin): score 0.30; CTD; 1 papers
- POLG (DNA polymerase gamma, catalytic subunit): score 0.30; CTD; 1 papers
- PRKCD (protein kinase C delta): score 0.30; CTD; 1 papers
- PRL (prolactin): score 0.30; CTD; 1 papers
- SLC18A2 (solute carrier family 18 member A2): score 0.30; CTD; 1 papers
- SNCA (synuclein alpha): score 0.30; CTD; 9 papers
- TH (tyrosine hydroxylase): score 0.30; CTD; 2 papers
- PRKRA (protein activator of interferon induced protein kinase EIF2AK2): score 0.30; CTD; 1 papers
- ALDH1A2 (aldehyde dehydrogenase 1 family member A2): score 0.30; CTD; 1 papers
- HTRA2 (HtrA serine peptidase 2): score 0.30; CTD; 1 papers
- SLC30A10 (solute carrier family 30 member 10): score 0.30; CTD; 1 papers
